Gene list: rab geranylgeranyltransferase activity
Species: Homo sapiens
Database: Harmonizome dataset GO Molecular Function Annotations 2015
Description: Catalysis of the reaction: 2 geranylgeranyl diphosphate + protein-cysteine = 2 S-geranylgeranyl-protein + 2 diphosphate. This reaction is the formation of two thioether linkages between the C-1 atom of the geranylgeranyl groups and two cysteine residues within the terminal sequence motifs XXCC, XCXC or CCXX. Known substrates include Ras-related GTPases of a single family and the Rab family. (Gene Ontology, GO_0004663)
Link: http://amigo.geneontology.org/amigo/term/GO:0004663
Set type: molecular function

Genes (5):
- CHM (CHM Rab escort protein)
- CHML (CHM like Rab escort protein)
- FNTA (farnesyltransferase, CAAX box, subunit alpha)
- RABGGTA (Rab geranylgeranyltransferase subunit alpha)
- RABGGTB (Rab geranylgeranyltransferase subunit beta)
